Brain - Hypothalamus Male 20-29
Homo sapiens, Enrichr library GTEx Tissues V8 2023

Set type: genes expressed above or below average in a tissue or tissue sample
Resource: https://gtexportal.org/home/

Up-regulated or higher (100):
YWHAG, HCRTR1, INPP5F, SCN1A, DCLK1, UCHL1, AIRE, PCSK1, NGB, VAX1, OR14I1, DNAJC6, CCDC184, TPPP, NELL1, P2RY12, CSMD2, VWC2L, CBLN4, AVP, PABPC1L2B, MCHR1, CD200, NEFL, MLLT11,
SLC4A10, AGBL4, PLPP4, CALY, B4GAT1, MOAP1, VSTM2A, TCEAL7, TMEM196, IFNA16, EPHA5, FNDC9, ZDHHC22, BEX5, EIF4E1B, HAP1, SCG2, GABRG3, INSM2, PPFIA2, KCNK10, PABPC1L2A, VSTM5, NAP1L5, GABRA3,
SMIM10L2B, CRH, DNER, RTL1, GLRB, RAB6B, VAMP1, DSCAM, PIRT, ELAVL4, FEZF1, ACHE, TRH, BHLHA9, TMEM132D, HAPLN4, SULT4A1, MAGEL2, LHX5, CNDP1, PNMA3, ASIC2, GABRG2, SCRT2, SLC17A6,
LGI3, GALP, SCGN, TRPC5, OR5D3, GPR45, PNMA2, TUBB3, ANKRD34C, OXT, OTP, INA, ATP1A3, KCNS2, NEFM, VSNL1, LRFN5, GRM7, TMEM130, LRRC55, UCN3, CAMK2N2, SMIM17, NELL2, SYP
